Organism: Homo sapiens
Source: Enrichr library Rare Diseases GeneRIF Gene Lists
Set type: genes associated with a disease
Resource: https://www.ncbi.nlm.nih.gov/gene/about-generif

Genes (9):
BRAF KRAS MAP2K1 MAP2K2 NRAS PTPN11 RAF1 SHOC2 SOS1

Set: Noonan syndrome MAP2K1
